Organism: Sus scrofa
Source: Gene Ontology annotations
Aspect: biological process
Evidence codes: IEA electronic annotation

Genes annotated directly (2):
- ATF6B (activating transcription factor 6 beta): involved in, IEA
- WFS1 (wolframin ER transmembrane glycoprotein): involved in, IEA

GO term: negative regulation of ATF6-mediated unfolded protein response
Any process that stops, prevents or reduces the frequency, rate or extent of the ATF6-mediated unfolded protein response.
Identifier: GO:1903892
Synonyms: down regulation of activating transcription factor 6 signaling in unfolded protein response; down regulation of ATF6 branch of UPR; down regulation of ATF6-mediated unfolded protein response; down regulation of endoplasmic reticulum unfolded protein response; ATF6 signaling; down regulation of UPR signaling by ATF6 stress sensor; down-regulation of activating transcription factor 6 signaling in unfolded protein response
Parent terms: is a negative regulation of endoplasmic reticulum unfolded protein response; is a regulation of ATF6-mediated unfolded protein response
Regulates: negatively regulates ATF6-mediated unfolded protein response
